Set: PMC4478584-elife06907s002.xlsx-SKCM BRAF-Skin Cutaneous Melanoma - BRAF Non-Silent Vs Non-Silent BRAF
Species: Homo sapiens
Database: Enrichr library Rummagene kinases
Study: PMC4478584
Set type: gene sets mined from supplementary tables of open-access papers
Resource: https://rummagene.com/

Genes (9):
PLCG1, STK24, PPM1H, CNOT1, ADAM32, SYNE3, MUC16, UPF2, WDR44
